Organism: Homo sapiens
Source: DISEASES (Jensen lab), knowledge channel; confidence from 1 to 5

Genes annotated directly (3):
- HBB (hemoglobin subunit beta): confidence 4, UniProtKB-KW
- LPIN2 (lipin 2): confidence 4, UniProtKB-KW
- VPS4A (vacuolar protein sorting 4 homolog A): confidence 4, UniProtKB-KW

Genes annotated directly: confidence 5, MedlinePlus | confidence 4, UniProtKB-KW (6):
CDIN1, KLF1, CDAN1, KIF23, RACGAP1, SEC23B

Term: congenital dyserythropoietic anemia
A congenital hemolytic anemia characterized by ineffective erythropoiesis, and resulting from a decrease in the number of red blood cells (RBCs) in the body and a less than normal quantity of hemoglobin in the blood.
Identifier: DOID:1338
Synonyms: Congenital Dyserythropoietic Anemias; congenital dyshaematopoietic anaemia
Parent terms: is a congenital hemolytic anemia
